# Thrombocytosis

Organism: Homo sapiens
Source: Harmonizome dataset DISEASES Text-mining Gene-Disease Association Evidence Scores 2025
Set type: disease
Association: gene-disease associations from automated text-mining of biomedical literature
Measurement: association by text-mining

A myeloma and blood platelet disease that is characterized by the presence of high platelet counts in the blood. (Human Disease Ontology, DOID_2228)

Genes (494):
THPO, JAK2, MPL, CALR, CRP, ABL1, IL6, ASXL1, EPO, BCR, F3, TET2, SRSF2, SLC22A12, ITGA2B, PF4, VWF, F2, ALB, SELP, SERPINC1, U2AF1, CD34, SH2B3, IFNA1,
IL3, IL1B, JAK1, GPT, IFNA2, CSF3R, CSF3, PF4V1, IFNA16, IFNA5, IFNA21, IFNA14, IFNA6, IFNA7, IFNA10, IFNA8, IFNA4, SETBP1, IFNA13, RPS14, IFNA17, RUNX1, IL1A, EPOR, TNF,
DNMT3A, ZRSR2, KIT, GATA1, GP1BA, STAT5B, IL11, PPBP, STAT5A, EZH2, CSF2, MPO, FLT3, ITGB3, TGFB1, IFNG, HAMP, CD8A, CD4, CXCL8, IDH1, PSMA7, TP53, GP6, STAT3,
IDH2, MATK, EVPL, JAK3, PRTN3, PTPRC, TYK2, KITLG, CLEC1B, HP, PDGFRB, ZNF77, IL10, ETV6, CD40LG, GPT2, SERPINE1, IL2, P2RY12, TFRC, PDGFRA, PLG, NRAS, GOLGA4, SLAMF1,
MYOM2, ETNK1, GATA2, NPPB, STAT1, IL18, ADAMTS13, AFP, CD33, CD19, AKT1, F8, IL17A, ITGAM, STAG2, NPM1, SF3B1, THBD, F2R, CD177, CXCL12, CEBPA, SELPLG, NFE2, PTPN11,
CD38, IL4, STUB1, ABCB7, ACE, LCK, F7, ACE2, FCGR3A, FCGR3B, PIK3CA, FIP1L1, IKZF1, CCL2, PLAT, MYB, PIK3CD, CEACAM5, CCL5, PIK3CG, WT1, PIK3CB, FGA, ANPEP, CKM,
FCGR2A, GP9, CKMT1B, CD48, CKMT2, CKB, ALK, CXCR4, FN1, SRC, PDPN, GYPA, CD5, MECOM, IL6R, TLR4, KRAS, FGFR1, CXCL10, MTOR, PROCR, IL7, IL1RN, GP1BB, MTHFR,
NCAM1, CD274, ICAM1, THBS1, IL5, FGF2, CD68, ITPKC, MMP9, NFKB1, BCL2L1, PECAM1, SF3A1, CCL3, INS, SMIM3, HGF, REN, P2RY1, CD40, RPS19, TRAF6, BCL2, TIRAP, SLC25A37,
SELE, LRRC32, MME, EGF, MYC, ALAS2, ELANE, PRPF40B, TYMP, PIK3C2A, BCORL1, SETD2, ABCG4, S100A12, VCAM1, NLRP3, CUX1, NF1, FUT4, TFPI, SDC1, B2M, PTGS1, FCGR1A, ATP12A,
ATP4A, CD1E, CD1A, PHF6, KLF1, NAAA, NBEAL2, TMPRSS6, CD1B, H3C12, H3C13, H3-5, H3-4, IGF1, H3-3B, IL9, MAPRE2, IL1R1, CXCL5, MYD88, CBL, GFI1B, F10, VAV1, SOCS3,
MX1, FGF4, PTH, CSNK1A1, C3, MYSM1, CD1C, CD163, CALB2, IL13, CD1D, EPRS1, CCL4, MEFV, SLC25A38, ITGA2, POMC, IL15, LPIN2, NRL, TLR2, LUC7L2, CD7, DDX41, ANXA5,
HIF1A, IL3RA, CISH, ENTPD3, IFNB1, BLVRA, FGF17, U2AF2, ENTPD8, SPI1, FGF20, FGF22, FGF6, FGF16, TEK, LYN, CD63, FGF5, FGF18, EGFR, RARA, SPN, HBE1, ZFPM1, LOC102723407,
SYK, FGF3, CD2, FGF10, FGF8, PRPF8, MAPK3, FGF9, F5, FMC1-LUC7L2, ANKRD26, GAPDH, CYGB, CD36, OSM, RPL11, FGF7, BRAF, TIFAB, MDM2, KLRK1, CXCL1, TNFRSF1A, SCARB1, LIF,
ANGPT1, CXCL9, FEN1, CPB2, CASP1, FOXP3, PPM1D, TNNI3, TLR9, ARG1, F11, ENTPD1, ACTB, SOCS1, CTLA4, PXDNL, CTSG, PLAU, PXDN, APOH, SELL, CSF1, AGT, RAD21, PAX5,
CASP3, ADA, SCARB2, TNFRSF8, SERPINF2, IRAK1, IL7R, AVP, IL2RA, IL6ST, SMC1A, SMC3, TERT, TIMP1, FLT3LG, MLLT3, ABCB6, STAT2, NOD2, MB, PIK3C3, SERPINA1, PRMT5, HLA-DRB1, PSTPIP1,
BTK, CDKN2A, KMT2A, CSF1R, KDR, DIAPH1, CD79A, HMGB1, COL18A1, ACVR2B, CR2, CD44, BLVRB, RET, ITGB2, RUNX1T1, PLCG2, HLA-B, MYH9, CTNNB1, CP, SPP1, RPL5, LACC1, IL22,
TUBB, EPAS1, AGO2, PADI4, PTHLH, ASPG, IL33, PTGS2, PTEN, ERBB2, S100A9, CD28, IFNAR1, MCL1, LTF, TIFA, FASLG, ENG, HOXA9, F9, MPP3, BCL6, MSN, SMAD2, HBB,
TLR7, CCND1, MPIG6B, ADA2, EDN1, AGER, SSBP2, CYP3A4, PTAFR, FLT1, CD59, PRF1, LMO2, NTRK1, IFNAR2, PIGA, RPS26, A2M, HDAC9, ATM, BAP1, CD22, RDX, SBDS, LOX,
MMP2, EP300, SAA1, LEP, TMPRSS2, ASXL2, EGR1, HBS1L, SUZ12, CXCR2, ITGAX, RARS1, CCL11, KDM6A, PBRM1, RPS24, TFR2, ENO2, EPB41, KNG1, KRT7, SERPIND1, VTN, SAA2, HFE,
CD86, BPGM, JMJD1C, CTNNA1, HMOX1, S1PR4, APCS, NUP98, CDH1, CD27, PRL, UNC13D, CHP1, SLFN12, SERPINF1, AGBL4, ARG2, G6PD, MUC1
